# PD093501

Organism: Homo sapiens
Source: Probes & Drugs

Targets (4):
- AR (androgen receptor): biochemical pActivity 5.72
- NR3C1 (nuclear receptor subfamily 3 group C member 1): biochemical pActivity 9.4
- NR3C2 (nuclear receptor subfamily 3 group C member 2): biochemical pActivity 6.17
- PGR (progesterone receptor): biochemical pActivity 5.75
